Rotator Cuff Injuries
Rattus norvegicus, Rat Genome Database disease ontology annotations

Injuries to the ROTATOR CUFF of the shoulder joint.

Identifier: DOID:9002224
Synonyms: Glenoid Labral Tear; Glenoid Labral Tears; Rotator Cuff Injury; Rotator Cuff Tear; Rotator Cuff Tears; Rotator Cuff Tendinitides
Parent terms: is a Shoulder Injuries; is a Rupture; is a Tendon Injuries
Evidence codes: IEP expression pattern

Genes annotated directly (2):
- Ngf (nerve growth factor): IEP PMID:30146165
- Trem1 (triggering receptor expressed on myeloid cells 1): IEP PMID:29891998
